agenesis of corpus callosum, cardiac, ocular, and genital syndrome
Rattus norvegicus, Alliance of Genome Resources disease annotations

A syndrome that is characterized by global developmental delay and/or intellectual disability, corpus callosum agenesis or hypoplasia, craniofacial dysmorphisms, and ocular, cardiac, and genital anomalies and that has material basis in heterozygous mutation in the CDH2 gene on chromosome 18q12.

Identifier: DOID:0080948
Synonyms: ACOGS
Parent terms: is a heart disease; is a reproductive system disease; is a syndrome; is a eye disease; is a Agenesis of Corpus Callosum
Evidence codes: IEA electronic annotation

Associated genes (1):
- Cdh2 (cadherin 2): implicated via orthology, IEA based on CDH2 (Hsa)
